Organism: Drosophila melanogaster
Source: Alliance of Genome Resources disease annotations
Evidence codes: IEA electronic annotation

Associated genes (1):
- Sbf (SET domain binding factor): implicated via orthology, IEA based on SBF2 (Hsa), Sbf2 (Mmu)

Disease: Charcot-Marie-Tooth disease type 4B2
A Charcot-Marie-Tooth disease type 4 that has material basis in mutation in the SBF2 gene.
Identifier: DOID:0110190
Synonyms: Charcot-Marie-Tooth disease, demyelinating, type 4B2; Charcot-Marie-Tooth Disease Type 4B2, with Early-Onset Glaucoma; Charcot-Marie-Tooth Disease, With Focally Folded Myelin Sheaths, Autosomal Recessive, Type 4B2; Charcot-Marie-Tooth neuropathy type 4B2; Charcot-Marie-Tooth neuropathy type 4B2, with early-onset glaucoma; CMT4B2
Parent terms: is a Charcot-Marie-Tooth disease type 4; is a autosomal recessive disease; is a Early-Onset Glaucoma
